Set: GOBP_EAR_DEVELOPMENT
Species: Homo sapiens
Database: MSigDB 2026.2.Hs, GO biological process
Description: ear development
Exact source: GO:0043583

Members (115):
ADAM10, ADGRV1, ANKRD24, AP3D1, ATG4B, ATOH1, ATP2B2, ATP6V1B1, ATP8A2, ATP8B1, BLOC1S5, BLOC1S6, BMP2, CALB1, CCNA2, CEP290, CHD7, CLRN2, COL2A1, DCANP1, ECE1, EDNRA, EPHA4, EPHB2, ESRP1,
ESRRB, EYA1, EYA4, FGFR2, GABRA5, GABRB2, GABRB3, GATA2, GATA3, GJB2, GRXCR1, GSC, HES1, HES5, HMX3, HOXA1, HPN, IFT88, JAG1, JAG2, KCNK2, KCNK3, KCNQ1, LHX3, MCM2,
MPV17, MSX1, MYO3A, MYO3B, MYO6, NECTIN1, NECTIN3, NEUROD1, NEUROG1, NIPBL, NOG, OC90, OSR1, OSR2, OTOGL, OTOL1, OTOP1, PAFAH1B1, PAX2, PAX8, PCDH15, PDZD7, PHOX2B, PI4KB, PLS1,
POU3F4, PROX1, PTPN11, REST, ROR1, SHROOM2, SIX1, SLC17A8, SLC25A27, SLC26A5, SLC30A4, SLC44A4, SLC4A7, SOBP, SOD1, SOX2, SOX9, SPARC, STOX1, STRA6, STRC, TBX1, TBX18, TBX2, TBX3,
TCAP, TFAP2A, TGFB1, TGFB2, TIFAB, TMIE, TPRN, TSKU, TTC39C, TWIST1, USH1C, USH2A, WHRN, ZIC1, ZIC3
